# plumbagin

Organism: Homo sapiens
Source: Harmonizome dataset CTD Gene-Chemical Interactions
Set type: chemical
Association: gene-chemical associations by manual literature curation
Measurement: association by literature curation

A naphthoquinone that is 1,4-naphthoquinone in which the hydrogens at positions 2 and 5 are substituted by methyl and hydroxy groups, respectively. (Chemical Entities of Biological Interest Ontology, CHEBI_8273)

Genes (18):
MAPK3, AKT1, HK1, MAPK1, FAS, G6PC1, UGT1A8, HMOX1, UGT1A1, NQO1, CASP9, CASP8, UGT1A10, SLC2A4, NFE2L2, UGT1A7, CASP3, UGT1A9

Link: http://ctdbase.org/detail.go?type=chem&acc=C014758
